# ANKRD24

Organism: Homo sapiens
Source: miEAA, miRTarBase mature

microRNAs (11):
hsa-miR-2861, hsa-miR-5191, hsa-miR-3116, hsa-miR-6895-5p, hsa-miR-4512, hsa-miR-7843-3p, hsa-miR-25-3p, hsa-miR-4786-3p, hsa-miR-4480, hsa-miR-7160-3p, hsa-miR-1296-5p
